Streptococcus pyogenes: curated Gene Ontology annotations
Source: UniProt-GOA
Evidence codes: EXP inferred from experiment; IDA direct assay; IMP mutant phenotype; IPI physical interaction; ISS sequence or structural similarity

2-amino-4-hydroxy-6-hydroxymethyldihydropteridine diphosphokinase activity (molecular function, GO:0003848)
- folK (2-amino-4-hydroxy-6-hydroxymethyldihydropteridine pyrophosphokinase): enables, ISS

5'-3' RNA polymerase activity (molecular function, GO:0034062)
- rpoC (DNA-directed RNA polymerase subunit beta'): enables, ISS

NAD binding (molecular function, GO:0051287)
- gap (Glyceraldehyde-3-phosphate dehydrogenase): enables, ISS; enables, IDA PMID:8760943

UDP-glucose 6-dehydrogenase activity (molecular function, GO:0003979)
- hasB (UDP-glucose 6-dehydrogenase): enables, IDA PMID:8463246; enables, EXP PMID:14686915

cysteine-type endopeptidase activity (molecular function, GO:0004197)
- speB (Streptopain): enables, IDA PMID:11553627; enables, IDA (has input UniProtKB:P0C0J0; part of protein autoprocessing; part of protein maturation) PMID:10429198; enables, IDA PMID:22645124

cysteine-type peptidase activity (molecular function, GO:0008234)
- speB: enables, IDA PMID:8675287

glyceraldehyde-3-phosphate dehydrogenase (NAD+) (phosphorylating) activity (molecular function, GO:0004365)
- gap: enables, ISS; enables, IDA PMID:8760943

protease binding (molecular function, GO:0002020)
- gap: enables, IDA PMID:8760943

protein binding (molecular function, GO:0005515)
- Q6V4L1 (Plasminogen ligand VEK-30 domain-containing protein): enables, IPI with UniProtKB:P00747 PMID:16319056
- arp4 (IgA receptor): enables, IPI with UniProtKB:P04003 PMID:16330538
- Sfb (Thioester domain-containing protein): enables, IPI with UniProtKB:P02751 PMID:12736686
- Q6V4L9 (Plasminogen ligand VEK-30 domain-containing protein): enables, IPI with UniProtKB:P00747 PMID:16319056
- Q54944 (Toxin zeta): enables, IPI with UniProtKB:Q57231 PMID:19346303; enables, IPI with UniProtKB:Q57231 PMID:21445328
- Q6V4L5 (Plasminogen ligand VEK-30 domain-containing protein): enables, IPI with UniProtKB:P00747 PMID:16319056
- Q6V4L4 (Plasminogen ligand VEK-30 domain-containing protein): enables, IPI with UniProtKB:P00747 PMID:16319056
- Q57231 (Antitoxin epsilon): enables, IPI with UniProtKB:Q54944 PMID:19346303; enables, IPI with UniProtKB:Q54944 PMID:21445328

serine-type endopeptidase activity (molecular function, GO:0004252)
- scpA (C5a peptidase): enables, IDA PMID:3906656

toxin activity (molecular function, GO:0090729)
- speB: enables, IDA PMID:8675287; enables, IMP PMID:9169486; enables, IMP PMID:11069651
- scpA: enables, IDA PMID:3906656

plasminogen activation (biological process, GO:0031639)
- pam (Plasminogen-binding group A streptococcal M-like protein PAM): involved in, IDA PMID:8244975

single-species submerged biofilm formation (biological process, GO:0090609)
- hasA (Hyaluronan synthase): involved in, IMP PMID:16135223

symbiont-induced defense-related programmed cell death (biological process, GO:0034050)
- speB: involved in, ISS

symbiont-mediated disruption of host neutrophil extracellular traps (biological process, GO:0141144)
- sda1 (DNA/RNA non-specific endonuclease/pyrophosphatase/phosphodiesterase domain-containing protein): involved in, EXP PMID:22496650

symbiont-mediated evasion of host immune response (biological process, GO:0042783)
- speB: involved in, ISS

symbiont-mediated suppression of host autophagy (biological process, GO:0140321)
- speB: involved in, ISS

symbiont-mediated suppression of host innate immune response (biological process, GO:0052170)
- scpA: involved in, IDA PMID:3906656

cytoplasm (cellular component, GO:0005737)
- gap: located in, IDA PMID:8760943

extracellular region (cellular component, GO:0005576)
- speB: located in, EXP PMID:2198264

host cell cytoplasm (cellular component, GO:0030430)
- speB: located in, ISS

host cell cytosol (cellular component, GO:0044164)
- speB: is active in, ISS

host extracellular region (cellular component, GO:0043655)
- speB: located in, ISS; is active in, ISS
